Set: PTPN9
Species: Homo sapiens
Database: Harmonizome dataset Pathway Commons Protein-Protein Interactions
Description: protein tyrosine phosphatase, non-receptor type 9. The protein encoded by this gene is a member of the protein tyrosine phosphatase (PTP) family. PTPs are known to be signaling molecules that regulate a variety of cellular processes including cell growth, differentiation, mitotic cycle, and oncogenic transformation. This PTP contains an N-terminal domain that shares a significant similarity with yeast SEC14, which is a protein that has phosphatidylinositol transfer activity and is required for protein secretion through the Golgi complex in yeast. This PTP was found to be activated by polyphosphoinositide, and is thought to be involved in signaling events regulating phagocytosis. [provided by RefSeq, Jul 2008] (NCBI Entrez Gene Database, 5780)
Link: http://www.ncbi.nlm.nih.gov/gene/5780
Set type: interacting protein
Association: protein-protein associations from low-throughput or high-throughput protein-protein interaction data
Measurement: association by data aggregation

Genes (628):
RAP1A, NSF, RTN3, CAPZB, COG3, SRP72, SNX15, ATR, TAOK1, ARHGEF2, ECPAS, CTNND1, SH3BP1, CLASP2, TNFAIP8, TBC1D1, MAD2L1, CTNNB1, HLA-A, ERGIC1, SNX4, FANCI, PMF1, CSNK1D, RAB5A,
AGK, VPS37B, ECSIT, SNX8, ATP6V1C2, HGS, RAB11A, ARHGAP1, SARNP, ZWILCH, ITGB1, GOLT1B, DRG1, SEC31A, TPD52L2, SNX3, RUFY1, DSTN, TMEM33, SNAP29, CASK, VAPA, SNX5, ARFGEF2, SQOR,
GAPDH, SGPL1, PTP4A1, XPO4, GAPVD1, SNTB2, CUX1, STK38, TMOD2, SRP9, HADHA, DYNLL1, XPOT, AP2A2, SLC25A24, SEPTIN9, ATP6V1H, PRKAA1, ATG3, ANXA9, RSU1, EXOC5, COPB2, RAB18, SEPTIN2,
ARAF, NEK6, VASP, DGKQ, SRPK1, UCK2, RAB1A, NAPA, RB1, NUDC, DUSP3, PGAM1, FNBP1L, SNX6, CSE1L, IST1, XPO1, VPS11, DYNC1H1, VPS26A, HAUS3, STX17, VPS36, SEC22B, CSNK2A2,
TBC1D10B, GSK3B, TRAPPC5, AGTRAP, RALA, TPD52, OSBPL8, PTPN1, RPN1, PITPNM1, ADAP1, SNAP23, STAT6, RRAS, GBA1, GADD45GIP1, VAMP3, ITPK1, SEPTIN10, NSDHL, RPN2, MAPK13, LAMP1, VPS33A, TBC1D15,
ZW10, ERBIN, PDCD4, TRAPPC3, ARF4, CKAP5, EXOC6, PPM1B, CALM1, CLN5, DNM2, VPS25, GOLIM4, ACAP2, GNA11, EXOC8, VPS28, PFKL, FGD3, GOSR2, BZW1, BLOC1S2, LEMD3, SSRP1, TPM3,
LLGL2, MVB12A, EXOC4, RAB21, PGAM5, TXLNA, ABI1, FDFT1, ATP6V1A, GOLPH3L, RAB3GAP2, PRKAG1, RPS6KA5, CAB39, SEPTIN7, HIP1, PDS5A, DYNC1I2, RAB9A, ATP6V0C, PIGS, PCYOX1, SYK, VSNL1, RAB6A,
RHOG, SNX1, LSG1, ARAP3, SCP2, NIPSNAP1, PTK2, VPS16, SH3GL2, NCSTN, STX7, CNN2, LRPPRC, TGFBRAP1, NKIRAS2, RAB1B, KLC4, ARL8B, PLIN3, CHMP4B, VPS39, MAPK14, USP9X, AP1S1, AP2B1,
MYH14, COG5, LDHA, AP2A1, CDC42BPB, RIC8A, PITPNA, SNF8, TTC19, SNX17, PHB1, STAT3, CALR, REPS1, EHD1, PTGES2, LIN7C, STXBP3, BAIAP2, HAX1, STEAP3, CDC23, AP3D1, ATP6V1E1, VTA1,
VAC14, STX4, APPL2, DYNLRB1, MAPK3, SH3GLB1, PFKP, ARHGEF10L, GNAQ, TFRC, ARFRP1, IRF9, GOLGA7, MYO1E, ATP1A1, GPRC5A, IQGAP1, CDC42, POTEE, PIK3R4, NEDD1, ARF5, STXBP5, RHEB, VPS35,
CPT1A, USE1, SCAMP2, OSBPL3, ARHGAP17, WDFY1, TELO2, PHGDH, SGK3, SCARB2, MAP1S, GTPBP1, STK39, CIB1, RABL2A, CDIPT, COPE, UBE2N, TAP1, EGFR, TP53BP1, SFXN1, PLS1, GCN1, DIAPH1,
STAT5B, ESYT1, SMC4, BZW2, NAGLU, EXPH5, PDZD8, TJP2, SFT2D2, HSDL2, EHD4, B3GAT3, RPS6KA3, CTSA, CISD2, MYH9, FLII, SNX13, LANCL1, RAB43, ROCK1, PHLDA3, PLA2G4A, RAP1GDS1, SPTBN1,
MX1, ERGIC2, RBX1, GDI2, ARL6IP1, DTNBP1, GAB1, RAC1, CYFIP1, MAPK1, DCTN2, YIF1A, RRAS2, RAB20, CLCN7, SNX9, VCP, MVP, KLC2, EPB41L2, EPHB2, RHOA, CHP1, SEC61G, PACSIN2,
CAPZA1, RINT1, PLLP, YKT6, CDC42BPG, LGALS3, DNM1L, ANAPC7, HIP1R, NF1, CHMP6, COG4, PTK2B, TAOK3, CHEK1, ARHGAP18, STXBP2, STX5, COPB1, TNK1, ACSL3, PITPNB, SHD, SLC25A5, RABL6,
LRBA, TLN1, GM2A, CDK5, OSBPL11, DOCK1, TSG101, BCAP31, HOOK2, TBC1D9B, VAPB, ARHGAP8, PRKAB1, EPCAM, MAP2K2, SCAMP3, SH2D3A, MARCKSL1, ZC3H15, UNC93B1, WLS, TTI1, DTYMK, MYOF, NTPCR,
RAN, ETHE1, DUSP23, FGD4, ERLIN2, SMC1A, ARF6, CYTH1, AP3B1, UBC, PLEKHA1, ACSF2, BLOC1S1, ACSL5, CYTH2, RANGAP1, TMOD3, COPA, AP3S1, MAP2K3, RAP2B, KNTC1, AP1B1, MON2, TRAPPC4,
TAP2, SLC25A3, VPS52, RHOT1, SCFD2, MYO18A, SYNJ2BP, NIPSNAP2, NACA, TMED1, RHOT2, TAGLN2, GNPAT, KIF5B, GHR, RAC2, ITGA6, TBC1D17, CDK11A, WASHC5, PLEK2, ERBB3, BIN1, WASH2P, CNOT9,
TBC1D4, SKP1, RMND1, G6PD, DOCK5, TTC39B, GOSR1, AP3M1, HOOK1, CDC42SE2, MCM2, NIBAN2, CMTM5, ITGB4, VPS29, CDH1, CLPB, NAA15, ANXA6, NUDT4, OXSR1, EXOC3, PRKAR2A, CFL1, ZFPL1,
LBR, PPP2R1B, NAPG, FERMT1, JAK1, TMEM109, EPB41L5, STX6, WASHC4, STOML2, MTOR, CDK1, KIF11, OSBP, VRK1, SMC3, SEC61B, ATP6V1D, GALC, ADD3, GOLPH3, SPC25, CHMP2A, ILK, GOPC,
ARCN1, MAPK8, STAM, ANKFY1, SNAPIN, FIG4, PKN2, LYN, KPNB1, URGCP, SACM1L, HADHB, AKT1, RAB35, NEU1, NEK9, PHLDA2, GBF1, MAPKAPK2, SEL1L, ABR, ACP1, DYNC1LI1, TRIM28, TM9SF1,
ACADVL, ARFGEF1, SEPTIN11, HSD17B4, STX3, STAT5A, SH3GLB2, TSC1, ATP6V1B2, RAB25, RALB, SEPTIN8, FNTA, PPP1CA, PCTP, NF2, ADD1, AHNAK, ALDH1B1, VPS18, SDF4, BNIP1, SLC25A1, VPS45, HLA-H,
PSAP, ACBD5, KRAS, PTPN6, NAAA, ARL5A, SNX12, SMAD4, RIN1, VPS51, TUBGCP2, PPP2R2A, EXOC7, SNX7, GRTP1, RAB13, AIP, EXOC2, COPZ1, PSEN1, RHOF, ARL2, PPT1, KHDRBS1, ADRM1,
SLC30A9, RAB5B, PHLDB1, PICK1, MAP2K4, HAUS1, FASN, ERAP1, WDFY3, SMAD2, KLC1, NRAS, STARD10, SIGMAR1, RPS6KA4, MOB1B, CPLX1, CLTA, DOP1B, ARL1, SELENBP1, STARD7, PRKDC, HLA-B, LAMTOR3,
NCAPG, HTT, SCCPDH, TSPAN8, ARHGEF1, MYO6, STX12, SRP54, STAT1, SNX2, ACTB, DYNC1LI2, BLOC1S4, CREB3, PLEKHF2, SCAMP4, CYTH3, LGALS4, SNX27, RAB2A, SPTAN1, AGPS, EXOC1, VPS33B, ARF3,
CLTC, RAB7A, LRRC59, LAMP2, SEC61A1, XPO7, MOSPD2, ELMO3, SCYL1, SCAMP1, AP2M1, FAR2, USO1, SAR1A, G3BP1, PKM, RPS6KA1, SNX14, ARHGEF26, CD9, STX18, CUL3, RANBP1, RAB8A, ARL15,
PIK3R1, CLIC1, PDS5B
